Organism: Sus scrofa
Source: Gene Ontology annotations
Aspect: biological process
Evidence codes: IEA electronic annotation

Genes annotated directly: involved in, IEA (5):
PRKCG, RET, TMEM45B, SCN11A, ATAT1

Further genes annotated to more specific terms (4):
LPAR5 MTOR SCN10A SLC45A4

GO term: response to pain
Any process that results in a change in state or activity of a cell or an organism (in terms of movement, secretion, enzyme production, gene expression, etc.) as a result of a pain stimulus. Pain stimuli cause activation of nociceptors, peripheral receptors for pain, include receptors which are sensitive to painful mechanical stimuli, extreme heat or cold, and chemical stimuli.
Identifier: GO:0048265
Synonyms: physiological response to pain
Parent terms: is a multicellular organismal response to stress
Child terms with annotated genes: behavioral response to pain (5)
